Organism: Bos taurus
Source: Gene Ontology annotations
Aspect: biological process
Evidence codes: ISS sequence or structural similarity

Genes annotated directly (1):
- SLC2A5 (solute carrier family 2 (facilitated glucose/fructose transporter), member 5): involved in, ISS

GO term: cellular response to fructose stimulus
Any process that results in a change in state or activity of a cell (in terms of movement, secretion, enzyme production, gene expression, etc.) as a result of a fructose stimulus.
Identifier: GO:0071332
Parent terms: is a response to fructose; is a cellular response to hexose stimulus
